Chondrodysplasia Punctata
Homo sapiens, Enrichr library DisGeNET

Set type: genes associated with a disease
Resource: https://www.disgenet.org

Genes (12):
AGPS DHCR24 STS LPA ARSL PABX EBP CD99 GNPAT NSDHL ARSH PEX7
